GO term: GTP 3',8'-cyclase activity
Species: Mus musculus
Database: Gene Ontology annotations
Description: Catalysis of the reaction: GTP=(8S)-3',8-cyclo-7,8-dihydroguanosine 5'-triphosphate.
Identifier: GO:0061798
Parent terms: is a carbon-carbon lyase activity
Aspect: molecular function
Evidence codes: IBA biological aspect of ancestor; IEA electronic annotation; IMP mutant phenotype; ISO sequence orthology; ISS sequence or structural similarity

Genes annotated directly (1):
- Mocs1 (molybdenum cofactor synthesis 1): enables, IMP PMID:17236133; IEA; ISO; ISS; 1 more
